Transcription factor: SATB2 (SATB homeobox 2)
Species: Homo sapiens
Database: ChEA3 tissue library, prostate
Content: genes co-expressed with the factor in samples of this tissue

Co-expressed genes (300):
DMP1, HECW2, CTSK, MEPE, FMO3, RFX8, VIT, ANKRD53, ABCG5, IBSP, KCNK2, NDUFAF4P3, FAM78B, MATN3, LGR6, INPP4A, AC097359.2, ECEL1, ZPBP2, TNFAIP6, GCKR, CLEC4F, OXER1, CFAP65, ESPNL,
SLC9C2, MRPS18AP1, CDH9, CFH, SLC6A1, AC004980.9, CXCR2P1, XXCOS-LUCA11.5, HOXD1, MTND5P25, COL5A2, HNMT, DNAJC19P5, CATSPERE, COL6A6, GPR55, MED28P3, ENPEP, DMRTC2, TNN, NONOP2, OLFML2B, LY75, ADGRF3, OR7E91P,
RP11-29H23.6, DNASE1L3, GPR45, ITGA10, NRP2, FTOP1, RP11-694I15.7, SLC23A3, CDK15, RP11-724O16.1, MAP3K19, RP11-488L18.3, LYG1, TMEM169, RP11-290P14.2, RP11-195C7.3, UCN, RP11-348H3.2, CIMIP2C, MTND5P27, FBLN7, CCRL2, NRADDP, LIMS3, TRIM67,
PTH1R, AC013267.1, CD207, OR2L13, PJVK, RP11-401N16.2, RMDN2, HTR2B, RP11-111H13.1, CCR3, EFHB, CRYBA2, SNX25P1, KRT8P15, HSD17B7P1, HMGB1P31, ANKRD18DP, RP4-612B18.3, AP000705.8, IHO1, FCRLA, GJC2, CRHBP, ZKSCAN7, HOXD4,
DPT, VSTM1, ASPRV1, M1AP, RPSAP18, ALPL, PLB1, ACVR1C, AXDND1, HOXD3, PHEX, GRM2, DRC1, AL450992.6, SPP1, RBM44, FAHD2CP, RP13-512J5.1, CIB4, VPS26BP1, PRSS35, AC125238.3, RP11-29O13.1, ICOS, CCR5,
TACR1, VAX2, LRRC15, COL11A2, RPSAP16, STAT4, POMC, CACNA1E, HMGB1P3, MAP10, SYN2, HYAL1, AC009948.7, MTND5P8, UBE2FP1, CDK4P1, SNTG2, GHRL, IGSF10, PTPRVP, QTMAN, ITPRIPL1, AC090958.5, IL12B, ACMSD,
OR2M1P, RPL23AP24, NLRC4, PLCL2, ARHGEF33, AZU1, DHX57, NT5C1B, SLC40A1, BMP3, RUFY4, CRACDL, KLHDC8A, SP140, TM4SF20, SLAMF1, MPZ, USH2A, FASLG, SPAG16, RCOR3, TBC1D29P, CALCRL, SUSD5, PFN4,
RPL23AP32, ZNF619, CYS1, PLGLB1, PRG3, C3orf86P, DOK1, DNAJC27, CCR1, PRG2, HAPLN2, AC108463.2, AC007283.4, HBD, CPO, TTC21A, CEACAM8, AC006461.2, LBX2, WDR64, AC012513.4, RFTN2, WFDC8, LCE5A, HNRNPA1P59,
DEMA1, TPMTP2, ARIH2OS, UPP2, RNASE3, CHN1, ERICH2, RP11-382D8.3, CLC, ANKAR, MS4A3, ZMYND10, AC093162.5, PRSS57, SOST, RAPGEF4, DIPK1C, RP11-365O16.5, TIA1, FAP, MPO, PRTN3, ELANE, WASH4P, SSUH2,
DUTP6, SLC22A14, AHSP, CTD-2248H3.1, IFITM5, CTSG, RP11-479F13.1, ZNF90P1, AL513523.1, AL513523.2, CHAD, BGLAP, CATSPERT, CCR2, QPCT, TUBA4B, AC017028.1, MTATP6P26, FAM124B, SP7, RP11-565J7.1, FGF1, ZCWPW2, AC064836.3, OMD,
RPL39P18, APLF, COX6CP14, B3GALT1, CXCR6, TAF7L, EMX1, ULK4, MTND3P2, GPAA1P2, SH2D1B, LYG2, CNIH3, MMP8, FAM228A, AC090958.1, AC109829.1, AC105402.3, EPX, CTLA4, NECAP1P2, IL36R, AC006011.4, TEX35, RP11-562I5.1,
RP11-456P18.2, LIPT1, AC008074.5, RP11-690I21.1, CIMIP6, EEF1B2P7, SNORC, SIGLEC8, MEGF10, PRR13P1, ARIH2, VCAM1, ZNF501, RP11-395P16.1, AC094019.4, RP11-426K3.1, AC009336.19, ADAMTS16, MTCO3P43, AHSA2P, VSX1, MTND5P28, CDKL4, IGKV2D-28, PRDM7
